Organism: Homo sapiens
Source: Enrichr library Rummagene signatures
Set type: gene sets mined from supplementary tables of open-access papers
Resource: https://rummagene.com/

Labelled up (11):
TBC1D4 METTL16 ZYX TBX3 LMNA OSBP ROCK1 SRRM2 H1-10 DPYSL2 NKAP

Gene set: PMC7958140-13073 2021 859 MOESM16 ESM.xlsx-Two fold-Phospho Up 2 Fold At 24Hpi
Study: PMC7958140
